Organism: Xenopus tropicalis
Source: Gene Ontology annotations
Aspect: molecular function
Evidence codes: IBA biological aspect of ancestor

Genes annotated directly (1):
- arrb2 (arrestin beta 2): enables, IBA

GO term: angiotensin receptor binding
Binding to an angiotensin receptor.
Identifier: GO:0031701
Parent terms: is a G protein-coupled receptor binding
